ALDH3B1 (Homo sapiens): relations recorded in MSigDB transcription factor motif sets

ALDH3B1 has its expression controlled by MAX; MEIS1; MYC; NF1; TCF3; TFCP2; ZEB1.